# heparan sulfate 6-sulfotransferase activity

Organism: Danio rerio
Source: Gene Ontology annotations
Aspect: molecular function
Evidence codes: EXP inferred from experiment; IBA biological aspect of ancestor; IEA electronic annotation; IMP mutant phenotype; ISS sequence or structural similarity

Catalysis of the reaction: alpha-D-glucosaminyl-[heparan sulfate](n) + 3'-phosphoadenylyl sulfate = 6-sulfo-alpha-D-glucosaminyl-[heparan sulfate](n) + adenosine 3',5'-bisphosphate + H+.

Genes annotated directly (5):
- hs6st1a (heparan sulfate 6-O-sulfotransferase 1a): enables, IMP PMID:16009360; ISS; IBA; IEA
- hs6st1b (heparan sulfate 6-O-sulfotransferase 1b): enables, ISS; IBA; IEA
- hs6st2 (heparan sulfate 6-O-sulfotransferase 2): enables, IMP PMID:12782624; IMP PMID:16009360; IBA; IEA
- hs6st3a (heparan sulfate 6-O-sulfotransferase 3a): enables, IBA
- hs6st3b (heparan sulfate 6-O-sulfotransferase 3b): enables, EXP PMID:28103688; IBA; IEA

Identifier: GO:0017095
Synonyms: heparan sulfate 6-O-sulfotransferase activity; heparan sulphate 6-O-sulphotransferase activity
Parent terms: is a heparan sulfate sulfotransferase activity
